lipoprotein biosynthetic process (GO:0042158)
Mus musculus, miEAA, GO Annotations indirect mature

microRNAs (12):
- mmu-miR-758-3p
- mmu-miR-223-3p
- mmu-miR-144-3p
- mmu-miR-9-5p
- mmu-miR-425-5p
- mmu-miR-340-5p
- mmu-miR-17-5p
- mmu-miR-33-5p
- mmu-miR-33-3p
- mmu-miR-26a-5p
- mmu-miR-301b-3p
- mmu-miR-122-5p
